Relations of Homo sapiens CRAT in curated interaction databases, through Pathway Commons

CRAT interacts with AARSD1 (IntAct) [PMID 25036637]; ACAA2 (BioGRID) [PMID 33961781]; ACOX1 (BioGRID) [PMID 31536960]; ACSM5 (BioGRID) [PMID 33961781]; ATF2 (BIND) [PMID 15546613]; CACYBP (IntAct) [PMID 25036637]; CAPZA2 (BioGRID) [PMID 33961781]; CBR4 (BioGRID) [PMID 33961781]; CHN1 (BioGRID) [PMID 35831314]; CLPP (BioGRID) [PMID 31056398]; COX4I1 (BioGRID) [PMID 33961781]; CS (BioGRID) [PMID 34079125]; E2F1 (BIND) [PMID 11799067]; E2F4 (BIND) [PMID 11799067, 15525513, 15782160]; ETFBKMT (BioGRID) [PMID 33961781]; F12 (BioGRID) [PMID 33961781]; FBXL4 (IntAct/BioGRID) [PMID 28514442, 33961781]; GCAT (BioGRID) [PMID 33961781]; H2BC9 (IntAct/BioGRID) [PMID 30021884]; HINT2 (BioGRID) [PMID 33961781]; HSPA8 (BioGRID) [PMID 31536960]; JUN (BIND) [PMID 15546613]; MECP2 (BIND) [PMID 14633992]; METAP1D (BioGRID) [PMID 33961781]; MLF1 (IntAct) [PMID 25036637].
CRAT interacts with MLF2 (IntAct) [PMID 25036637]; MRM2 (BioGRID) [PMID 33961781]; MRPS2 (BioGRID) [PMID 33961781]; MYL10 (BioGRID) [PMID 33961781]; NCOR1 (BIND) [PMID 15729358]; NCOR2 (BIND) [PMID 15729358]; NDUFS7 (BioGRID) [PMID 33961781]; NIPSNAP2 (BioGRID) [PMID 33961781]; NIPSNAP3A (BioGRID) [PMID 33961781]; NPSR1 (BioGRID) [PMID 33961781]; NQO2 (BioGRID) [PMID 35831314]; NUDCD3 (IntAct) [PMID 25036637]; NUDT16 (BioGRID) [PMID 33961781]; PEX5 (BioGRID) [PMID 20178365, 22002062, 30378028]; PFDN5 (BioGRID) [PMID 33961781]; PIAS2 (BIND) [PMID 15580267]; PLD5 (BioGRID) [PMID 33961781]; POLR2A (BIND) [PMID 15899964]; PTDSS1 (BioGRID) [PMID 33961781]; PTGES3L-AARSD1 (IntAct) [PMID 25036637]; RASL10B (BioGRID) [PMID 33961781]; RBL2 (BIND) [PMID 15525513]; RGS3 (IntAct/BioGRID) [PMID 28514442, 33961781]; SLC25A10 (BioGRID) [PMID 33961781]; SLC25A20 (BioGRID) [PMID 31536960].
CRAT interacts with SMAD4 (BioGRID) [PMID 33961781]; SPATA2 (BioGRID) [PMID 33961781]; SPTBN1 (IntAct/BioGRID) [PMID 30021884]; TAF1 (BIND) [PMID 15899964]; TRIM67 (BioGRID) [PMID 36215168]; TRMU (BioGRID) [PMID 33961781]; UQCRFS1 (BioGRID) [PMID 33961781]; YARS2 (BioGRID) [PMID 33961781]; ZRANB1 (BioGRID) [PMID 35944360].